Organism: Homo sapiens
Source: Harmonizome dataset CTD Gene-Chemical Interactions
Set type: chemical
Association: gene-chemical associations by manual literature curation
Measurement: association by literature curation

Genes (13):
AIFM1 BAK1 BAX BID CASP2 CASP3 CASP8 CASP9 CDKN1A MAPK8 PARP1 PRKCD ROCK2

Gene set: benzoylcarbonyl-valyl-aspartyl-valyl-alanyl-aspartyl-fluoromethyl ketone
Link: http://ctdbase.org/detail.go?type=chem&acc=C427308
